microRNA set: WP1559 TFs Regulate miRNAs related to cardiac hypertrophy
Species: Homo sapiens
Database: miEAA, miRWalk Pathways mature

microRNAs (41):
- hsa-let-7a-5p
- hsa-let-7e-5p
- hsa-miR-10a-5p
- hsa-miR-124-3p
- hsa-miR-125b-5p
- hsa-miR-1296-5p
- hsa-miR-143-3p
- hsa-miR-146a-5p
- hsa-miR-146b-5p
- hsa-miR-149-3p
- hsa-miR-149-5p
- hsa-miR-155-5p
- hsa-miR-15a-5p
- hsa-miR-16-5p
- hsa-miR-183-5p
- hsa-miR-184
- hsa-miR-185-5p
- hsa-miR-193b-3p
- hsa-miR-20a-5p
- hsa-miR-20b-5p
- hsa-miR-21-5p
- hsa-miR-210-3p
- hsa-miR-24-3p
- hsa-miR-26b-5p
- hsa-miR-302a-3p
- hsa-miR-302b-3p
- hsa-miR-302c-3p
- hsa-miR-302d-3p
- hsa-miR-30a-5p
- hsa-miR-337-3p
- hsa-miR-34a-5p
- hsa-miR-423-3p
- hsa-miR-451a
- hsa-miR-532-3p
- hsa-miR-633
- hsa-miR-708-5p
- hsa-miR-744-5p
- hsa-miR-877-3p
- hsa-miR-9-5p
- hsa-miR-92a-3p
- hsa-miR-93-5p
